AKT3 (AKT serine/threonine kinase 3)
Homo sapiens, KEA3, The Kinase Library library

Content: substrates predicted from peptide-array kinase motifs

Predicted substrates (846):
ABI1, ABLIM3, ACTL8, ADCY5, ADD1, ADD2, ADD3, ADGRG1, ADRB1, ADRB2, AEBP2, AGAP2, AGAP3, AKAP12, AKAP13, AKAP17A, AKAP5, AKAP9, AKNA, ALKBH5, ALOX5, ALPK3, ALYREF, ANK3, ANKRD2,
ANKRD33B, ANKRD34A, ANKRD34B, ANKS1A, APC, APOBEC3B, APTX, AQP2, ARHGAP11A, ARHGAP17, ARHGAP21, ARHGAP23, ARHGAP35, ARHGAP39, ARHGAP45, ARHGAP9, ARHGEF11, ARHGEF12, ARHGEF17, ARHGEF18, ARHGEF2, ARHGEF26, ARHGEF28, ARHGEF5, ARHGEF7,
ARID3A, ARID4A, ARID5B, ARL6IP6, ARPC2, ASH1L, ASPHD1, ASXL2, ATAD2, ATF1, ATG16L2, ATL2, ATOSB, ATP1A1, ATR, ATRX, ATXN1, ATXN7L2, AURKA, AURKB, AURKC, BAG6, BAHD1, BAIAP2L2, BCL2L11,
BEGAIN, BEST1, BICDL2, BIVM, BLVRA, BMAL1, BMI1, BMP2K, BMPER, BNC1, BOD1L1, BORCS6, BRCA1, BRD1, BRPF1, BRWD3, BSN, BTK, CAAP1, CABLES1, CACNA1C, CAD, CAMK2A, CAMKK1, CAMKK2,
CAPN1, CAPN2, CARMIL2, CASKIN1, CASKIN2, CASP9, CBARP, CCDC120, CCDC86, CCDC88B, CCDC88C, CCNYL1, CCPG1, CD163L1, CDC25A, CDC25B, CDC42BPA, CDCA2, CDCA7, CDK11A, CDK11B, CDK12, CDK13, CDK14, CDK17,
CDK18, CDK9, CDKN1A, CDKN1B, CDKN1C, CDR2L, CENPA, CEP128, CEP170, CEP170B, CEP41, CEP85, CFTR, CGNL1, CHD1, CHERP, CHKB, CHN2, CIC, CLASP1, CLDN23, CLEC14A, CLK2, CLK3, CLK4,
CNOT12, COIL, COMMD3-BMI1, CPOX, CRACDL, CRACR2B, CREB1, CREBZF, CRTC1, CRYBG1, CRYBG3, CTDSPL2, CTNNB1, CTR9, CUL4A, CUX1, CWC22, CYTH2, DAAM2, DAPK3, DCAF10, DCBLD1, DDA1, DDX17, DDX20,
DEF6, DENND1A, DENND4A, DENND6A, DEPDC5, DEPTOR, DGAT1, DGKZ, DIDO1, DLC1, DLG4, DLGAP1, DLGAP4, DMAP1, DMXL1, DMXL2, DONSON, DOT1L, DR1, DRD4, DSN1, DSP, DUOX1, DUSP11, DUSP7,
DUSP9, DVL2, EDC3, EHBP1L1, EI24, EIF4G1, EML3, EMSY, EOMES, EP300, EP400, EPB41L4B, EPRS1, EPS8L1, ERBB2, ERMP1, ERRFI1, ESR1, ESR2, ETV1, ETV5, EVI5, EVL, EXOC3L2, EYA1,
FAM47A, FAM53B, FAM53C, FBXO41, FBXO42, FBXW7, FHIP1B, FHOD1, FHOD3, FKBP15, FLNA, FOSL2, FOXG1, FOXO1, FOXO4, FOXP1, FOXP4, FRMD4B, FRS2, FTSJ3, FXYD1, GABRB1, GABRB3, GANAB, GARRE1,
GAS2L1, GAS7, GATA1, GATA2, GATA3, GATA4, GEM, GFAP, GIT2, GLI1, GLI2, GLI3, GOLGA3, GON4L, GP1BA, GPATCH2, GPBP1, GPBP1L1, GPR15, GPR161, GRID2IP, GRIN1, GRK7, GRM7, GRN,
GRWD1, GTF3C1, GTSE1, GUCA1B, GYS1, H2BC3, HBP1, HCFC2, HCN4, HEATR3, HERC1, HERC2, HEXD, HEXIM1, HIRA, HIVEP1, HLA-A, HLCS, HNRNPL, HNRNPU, HOXB4, HPS5, HSD17B11, HSP90AB1, HSPB6,
HUWE1, IER2, IFI16, IGF2R, IL1A, IL2RA, ILDR1, ILF3, IMMT, INAVA, INCENP, INTS1, INTS3, IRAG1, IRAG2, IRF2BP2, IRF2BPL, IRS1, IRS2, IRS4, ITGB1BP1, ITPKB, ITPR1, IWS1, JADE2,
JMJD6, KANK1, KANK2, KAT5, KATNIP, KCNAB1, KCNAB2, KCNH2, KCNJ13, KCNJ16, KCNK3, KCNK5, KCNK9, KCNMB4, KCNN2, KCNQ1, KCTD15, KDM1A, KDM3B, KDM5A, KIAA1217, KIAA1671, KIF13B, KIF1C, KIF23,
KIF27, KIF2A, KIF2C, KIF3A, KIF4A, KIFAP3, KLC2, KLC3, KLF2, KLF4, KLHL3, KMT2A, KMT2B, KNL1, KRAS, KRTCAP3, KSR2, LAG3, LARP1, LARP1B, LARP4B, LATS2, LDB1, LDB3, LEMD2,
LIMCH1, LIMK1, LIMK2, LIN9, LIPE, LLGL2, LMO7, LMOD1, LRCH4, LRFN4, LRRFIP1, LRRFIP2, LTF, LURAP1, LYAR, LYL1, LYST, MACF1, MAP3K11, MAP3K2, MAP4K1, MAP4K4, MAP7D1, MAPKAP1, MARCKS,
MARCKSL1, MARK1, MARK4, MAST1, MAST2, MAST4, MATR3, MCOLN1, MCOLN2, MED13, MELK, MEPCE, MEX3D, MICAL3, MICALL1, MIDEAS, MIER1, MIIP, MINK1, MKI67, MLLT3, MLPH, MLXIPL, MN1, MORC3,
MPIG6B, MPRIP, MTF2, MTMR10, MTMR14, MTSS2, MTUS1, MVD, MYBPC3, MYD88, MYH15, MYLK, MYO10, MYO1C, MYO1E, MYO1F, MYO3A, MYO9B, NADK, NAV1, NCBP1, NCF1, NCOR1, NCOR2, NEDD9,
NELFA, NEO1, NES, NET1, NFATC1, NFATC2, NFATC4, NGEF, NHERF1, NHS, NHSL3, NIBAN1, NLGN2, NLGN4X, NOLC1, NOP2, NOP56, NOXA1, NSD2, NUFIP2, NUMA1, NUP133, OBSCN, ORAI1, ORC1,
OSBPL3, OSBPL5, OTOP3, OXR1, P2RY2, P3H3, P4HA1, PABIR1, PABIR2, PAK3, PAK4, PAK6, PANK2, PARD3, PARP10, PBRM1, PCF11, PCGF2, PCLO, PCNX1, PDCD4, PDE1C, PDE3A, PDE3B, PDE4A,
PDE4B, PDE4C, PDE4D, PDE4DIP, PDE8A, PDLIM5, PELI1, PFAS, PFKFB2, PFKP, PHACTR4, PHC2, PHC3, PHETA1, PHF14, PHF2, PHF20, PHF3, PHF8, PHLDB1, PHLDB2, PHLPP2, PHRF1, PIANP, PIGB,
PIK3R5, PIMREG, PIN1, PIP5K1B, PIP5K1C, PITPNB, PITPNM1, PITPNM2, PKD1, PKD2, PKP3, PLCB3, PLCG2, PLCL1, PLCL2, PLD1, PLEC, PLEKHA3, PLEKHA5, PLEKHA6, PLEKHG2, PLEKHN1, PLIN5, PLPP6, PLPP7,
PLXDC2, PLXNB1, PML, POLR1E, POLR3C, POM121, POM121C, POU5F1, PPARGC1A, PPDPF, PPFIA3, PPHLN1, PPIP5K2, PPM1H, PPP1R10, PPP1R11, PPP1R12A, PPP1R12B, PPP1R12C, PPP1R13L, PPP1R1A, PPP1R1B, PPP1R1C, PPP1R3G, PPP1R8,
PPP2R5D, PPP6R3, PRDM1, PREX1, PRICKLE3, PRKAB1, PRKAG2, PRKD1, PRKD2, PRKD3, PRKDC, PRM2, PROSER2, PRPF38B, PRPSAP2, PRR36, PRRC2C, PRRG4, PRRT3, PSEN1, PTPN12, PTPN14, PXN, PYGM, PYGO2,
RAB11FIP5, RACGAP1, RALA, RAP1B, RAPGEF1, RAPGEF2, RAPGEF6, RARA, RARG, RASAL2, RASAL3, RASD2, RASGRF1, RASGRF2, RASGRP2, RASGRP3, RASSF1, RASSF4, RBM10, RBM15B, RBM17, RBM34, RBM5, RBM8A, RBSN,
RECQL4, REM1, REM2, REV3L, RFX5, RGL2, RGS18, RHBDF1, RHBDF2, RICTOR, RIF1, RIN2, RIPK1, RIPOR2, RND3, RNF111, RNF157, RNF169, RNF19A, RNF208, RNF217, RNF223, RNF31, RPL15, RPL34,
RPS6, RPS6KA2, RPS6KB2, RPTOR, RRAD, RREB1, RSBN1, RSF1, RTKN, RTN4, S1PR1, SACK1E, SACK1G, SACK1H, SALL3, SAMSN1, SAP30L, SAPCD2, SASH1, SBSPON, SCAF1, SCAP, SCN7A, SEC23A, SECISBP2L,
SELENON, SEPTIN1, SETD1A, SETD2, SF1, SGO2, SGPP1, SH2D3A, SH3PXD2A, SHANK3, SHKBP1, SIK2, SIPA1L1, SKI, SKP2, SLA, SLA2, SLBP, SLC18B1, SLC39A7, SLC41A3, SLC43A2, SLC4A2, SLC66A2, SLC6A15,
SLC8B1, SLC9A1, SLC9A3, SLCO4A1, SLK, SLX9, SMARCAD1, SMARCB1, SMARCC1, SMARCC2, SMCHD1, SNIP1, SNRK, SNX11, SON, SORBS2, SOX9, SP100, SPATS2L, SPECC1L, SPEG, SPIRE1, SPN, SQSTM1, SRF,
SRRM1, SRRM2, SRSF10, SRSF12, SRSF2, SRSF4, SSH3, SSTR5, STAR, STARD13, STARD8, STK11, STK11IP, STK24, STK32C, STRADA, SUCO, SUGP2, SUN1, SUN2, SUPT16H, SUPT6H, SVIL, SYDE1, SYNE4,
SYTL1, TACSTD2, TAF15, TASOR, TBC1D1, TBC1D30, TBC1D4, TBX21, TCF20, TCOF1, TENT2, TERF2IP, TERT, TESK2, TEX2, TGFB1I1, THEMIS2, THOC5, THSD1, TJP2, TJP3, TKFC, TMEM131, TNFRSF11A, TNIK,
TNNI3, TNS1, TNS3, TOP2A, TOP2B, TOR4A, TP53BP1, TP53RK, TPR, TRA2A, TRA2B, TRIM17, TRIM29, TRIM3, TRIM32, TRIM33, TRPC1, TRPC6, TRPS1, TRPV1, TTC39A, TTC39B, TTN, TUT7, TWIST1,
TXNRD3, UBA1, UBE2O, UBR5, UCKL1, UHRF1, URI1, USP13, USP35, VANGL1, VASP, VTN, WDR4, WDR81, WIPF2, WNK1, WNK4, WRNIP1, WWC2, WWC3, XRN2, YJU2B, YWHAB, YWHAG, YWHAZ,
ZBTB44, ZC3H11A, ZC3H11B, ZC3H13, ZC3HAV1, ZCCHC17, ZFC3H1, ZFP36L1, ZFP91, ZFR, ZFYVE26, ZMYM4, ZNF106, ZNF212, ZNF318, ZNF337, ZNF518A, ZNF609, ZNF687, ZNF787, ZNF839
